Organism: Homo sapiens
Source: Enrichr library Cancer Cell Line Encyclopedia
Set type: genes highly expressed in a cancer cell line relative to other lines
Resource: https://portals.broadinstitute.org/ccle/home

Genes (118):
CDH6, RECK, GALNT15, GRIA3, PTGIS, ADAMTSL1, MAB21L1, SSTR1, COL12A1, HAS2, PLAC9, P4HA3, CXCL6, FIBIN, RSPO3, AGTR1, DACT1, LOC255480, ALDH1L2, MBNL1-AS1, GREM1, MXRA8, CLDN11, EMILIN1, TNS1,
DSEL, PRSS12, LOC100507257, PDGFRA, FGL2, COMP, FBLN5, LOC100506941, HOXA6, CHRM2, CCDC85A, SLC14A1, CNN1, LOC100507165, HSPB7, ABCA8, COX7A1, BDNF-AS, NAALADL1, CEMIP, OLFML3, KIRREL3, PAMR1, TCEAL7, HSD11B1,
MRGPRF, PKD1L1-AS1, KRTAP1-5, SCN9A, OLFML2B, ITGBL1, GREM2, KRTAP7-1, CDK15, DCN, ISLR, SGCG, BMPER, DPT, ARSB, CXCL12, MIR503HG, MMP3, MYH2, PRKG1, STMN2, IGFBP5, VAT1L, ANKRD35, DIRAS3,
DNAJC13, PLD5, SULF1, SMIM43, ANGPTL1, CD248, PSG4, KRTAP4-12, DNM3OS, HTR1F, KCTD16, BDKRB1, GSTM5, POSTN, F10, TBX5, ADAM33, HTR2A, FAP, CH25H, SYNPO2, PSG5, PDE7B, NOX4, FRMPD4,
TWIST2, FGF7, HOXC8, FNDC1, HAPLN1, IRAG1, LRRC2, PF4V1, LDB2, RCN3, HSPB6, CNTN3, AZGP1P1, PAPPA, NREP, YIPF5, CPXM2, KCNK2

Gene list: HS606T BREAST
